PLK1
Homo sapiens, Harmonizome dataset Kinase Library Serine Threonine Kinome Atlas

polo-like kinase 1.  (NCBI Entrez Gene Database, 5347)

Set type: kinase
Association: substrate-kinase associations from high-thorughput phosphoproteomics data
Measurement: protein phosphorylation by PSPA

Genes (100):
- ZFP36L1 (ZFP36 like 1 zinc finger CCCH-type)
- ATXN7 (ataxin 7)
- LIMA1 (LIM domain and actin binding 1)
- MFF (mitochondrial fission factor)
- RWDD4 (RWD domain containing 4)
- FTO (FTO alpha-ketoglutarate dependent dioxygenase)
- PDIA3 (protein disulfide isomerase family A member 3)
- KMT2D (lysine methyltransferase 2D)
- FBRSL1 (fibrosin like 1)
- PLEC (plectin)
- DPF2 (double PHD fingers 2)
- RNF169 (ring finger protein 169)
- MATR3 (matrin 3)
- OSBPL8 (oxysterol binding protein like 8)
- ZFP36L2 (ZFP36 like 2 zinc finger CCCH-type)
- MDM2 (MDM2 proto-oncogene)
- CEP97 (centrosomal protein 97)
- SENP1 (SUMO specific peptidase 1)
- NCKAP1L (NCK associated protein 1 like)
- UBE2M (ubiquitin conjugating enzyme E2 M)
- VPS8 (VPS8 subunit of CORVET complex)
- CA8 (carbonic anhydrase 8 (inactive))
- BCL7C (BAF chromatin remodeling complex subunit BCL7C)
- KTN1 (kinectin 1)
- HINT1 (histidine triad nucleotide binding protein 1)
- RALGPS2 (Ral GEF with PH domain and SH3 binding motif 2)
- SRPRA (SRP receptor subunit alpha)
- TUBA4A (tubulin alpha 4a)
- MAPK7 (mitogen-activated protein kinase 7)
- HSP90AA1 (heat shock protein 90 alpha family class A member 1)
- BLM (BLM RecQ like helicase)
- GTF2I (general transcription factor IIi)
- RTTN (rotatin)
- SEC63 (SEC63 protein translocation regulator)
- MYH9 (myosin heavy chain 9)
- SUGT1 (SGT1 assembly cochaperone of MIS12 kinetochore complex)
- EXPH5 (exophilin 5)
- IWS1 (interacts with SUPT6H, CTD assembly factor 1)
- RANBP2 (RAN binding protein 2)
- LRBA (LPS responsive beige-like anchor protein)
- SYNJ1 (synaptojanin 1)
- PEX1 (peroxisomal biogenesis factor 1)
- TUBA3E (tubulin alpha 3e)
- TUBA3D (tubulin alpha 3d)
- VIRMA (vir like m6A methyltransferase associated)
- CKM (creatine kinase, M-type)
- HSP90AB1 (heat shock protein 90 alpha family class B member 1)
- MYH11 (myosin heavy chain 11)
- MYH14 (myosin heavy chain 14)
- FAM13A (family with sequence similarity 13 member A)
- PTPN13 (protein tyrosine phosphatase non-receptor type 13)
- RANGAP1 (Ran GTPase activating protein 1)
- ALMS1 (ALMS1 centrosome and basal body associated protein)
- NASP (nuclear autoantigenic sperm protein)
- PHF6 (PHD finger protein 6)
- PHF2 (PHD finger protein 2)
- AGGF1 (angiogenic factor with G-patch and FHA domains 1)
- SLC4A1AP (solute carrier family 4 member 1 adaptor protein)
- PBK (PDZ binding kinase)
- CNOT12 (CCR4-NOT transcription complex subunit 12)
- GPBP1 (GC-rich promoter binding protein 1)
- NBN (nibrin)
- INF2 (inverted formin 2)
- ITGB4 (integrin subunit beta 4)
- NPY2R (neuropeptide Y receptor Y2)
- CDC34 (cell division cycle 34, ubiquitin conjugating enzyme)
- CDC42EP4 (CDC42 effector protein 4)
- OPTN (optineurin)
- TUBA1C (tubulin alpha 1c)
- TUBA1B (tubulin alpha 1b)
- TUBA1A (tubulin alpha 1a)
- ANAPC5 (anaphase promoting complex subunit 5)
- NRCAM (neuronal cell adhesion molecule)
- ANKRD50 (ankyrin repeat domain 50)
- SPIRE2 (spire type actin nucleation factor 2)
- CEP350 (centrosomal protein 350)
- LCP2 (lymphocyte cytosolic protein 2)
- SYNRG (synergin gamma)
- ERCC6L (ERCC excision repair 6 like DNA helicase)
- DIDO1 (death inducer-obliterator 1)
- MSANTD4 (Myb/SANT DNA binding domain containing 4 with coiled-coils)
- MAST3 (microtubule associated serine/threonine kinase 3)
- CENPF (centromere protein F)
- CABIN1 (calcineurin binding protein 1)
- NCK1 (NCK adaptor protein 1)
- CPLX1 (complexin 1)
- JUN (Jun proto-oncogene, AP-1 transcription factor subunit)
- PCYT1B (phosphate cytidylyltransferase 1B, choline)
- PCYT1A (phosphate cytidylyltransferase 1A, choline)
- NUP98 (nucleoporin 98 and 96 precursor)
- CDC5L (cell division cycle 5 like)
- BRD7 (bromodomain containing 7)
- OCRL (OCRL inositol polyphosphate-5-phosphatase)
- GGPS1 (geranylgeranyl diphosphate synthase 1)
- RAI1 (retinoic acid induced 1)
- TRIP6 (thyroid hormone receptor interactor 6)
- PDGFRB (platelet derived growth factor receptor beta)
- RABL6 (RAB, member RAS oncogene family like 6)
- ASH1L (ASH1 like histone lysine methyltransferase)
- CTPS2 (CTP synthase 2)
